Organism: Sus scrofa
Source: Gene Ontology annotations
Aspect: molecular function
Evidence codes: IBA biological aspect of ancestor; IEA electronic annotation; ISS sequence or structural similarity

Genes annotated directly (5):
- CPEB2 (cytoplasmic polyadenylation element binding protein 2): enables, IEA; IBA
- CPEB3 (cytoplasmic polyadenylation element binding protein 3): enables, IEA; IBA
- CPEB4 (cytoplasmic polyadenylation element binding protein 4): enables, IEA; IBA
- CRYZ (crystallin zeta): enables, IEA; ISS; IBA
- DND1 (DND microRNA-mediated repression inhibitor 1): enables, ISS; IEA

Genes annotated directly: enables, IEA (26):
RNF40 TAF15 ZFP36 CPEB1 TARDBP DAZL ZC3H14 TIA1 UTP23 TUT1 LOC102165761 ELAVL1 BTG4 RSL1D1 RNPS1 RNF20 AUH LARP4B QKI RC3H1 TIAL1 ELAVL4 NOVA1 LARP4 FUS
ARPP21

Genes annotated directly: enables, IBA (31):
- A0A287B004
- A0A4X1SFU0
- A0A5G2QMF2
- A0A8W4FCQ0
- A0A8W4FHW6
- A0A8W4FJN0
- A0A8W4FKH1
- A0A8W4FPE7
- ANGEL1 (angel homolog 1)
- BOLL (boule homolog, RNA binding protein)
- CSDC2 (cold shock domain containing C2)
- F1SA35
- FUBP1 (far upstream element binding protein 1)
- FUBP3 (far upstream element binding protein 3)
- FXR2 (FMR1 autosomal homolog 2)
- HNRNPA1 (heterogeneous nuclear ribonucleoprotein A1)
- HNRNPA3 (heterogeneous nuclear ribonucleoprotein A3)
- LRPPRC (leucine rich pentatricopeptide repeat containing)
- PABPC1L (poly(A) binding protein cytoplasmic 1 like)
- PABPC4L (poly(A) binding protein cytoplasmic 4 like)
- PABPC5 (poly(A) binding protein cytoplasmic 5)
- RBM24 (RNA binding motif protein 24)
- RBM38 (RNA binding motif protein 38)
- RBM44 (RNA binding motif protein 44)
- RBMS1 (RNA binding motif single stranded interacting protein 1)
- RBMS2 (RNA binding motif single stranded interacting protein 2)
- RBMS3 (RNA binding motif single stranded interacting protein 3)
- SECISBP2L (SECIS binding protein 2 like)
- SLIRP (SRA stem-loop interacting RNA binding protein)
- ZAR1 (zygote arrest 1)
- ZAR1L (zygote arrest 1 like)

Genes annotated directly: enables, IBA; IEA (13):
PUM2, FXR1, FMR1, IGF2BP1, GEMIN5, CARHSP1, IGF2BP3, ANGEL2, IGF2BP2, SECISBP2, SERBP1, PABPC1, PUM1

Further genes annotated to more specific terms (13):
- ZFP36L1 (ZFP36 ring finger protein like 1)
- F1SF34
- ILF3 (interleukin enhancer binding factor 3)
- MEX3D (mex-3 RNA binding family member D)
- APOBEC1
- A0A8W4FJX4
- EXOSC4 (exosome component 4)
- EXOSC7 (exosome component 7)
- ELAVL3 (ELAV like RNA binding protein 3)
- ARID5A (AT-rich interaction domain 5A)
- EXOSC8 (exosome component 8)
- EXOSC9 (exosome component 9)
- ZFP36L2 (ZFP36 ring finger protein like 2)

GO term: mRNA 3'-UTR binding
Binding to a 3' untranslated region of an mRNA molecule.
Identifier: GO:0003730
Synonyms: mRNA 3' UTR binding
Parent terms: is a mRNA binding
Child terms with annotated genes: mRNA 3'-UTR AU-rich region binding (18)
